Organism: Danio rerio
Source: Gene Ontology annotations
Aspect: molecular function
Evidence codes: IEA electronic annotation

Genes annotated directly (1):
- pgp: enables, IEA

GO term: phosphoglycolate phosphatase activity
Catalysis of the reaction: 2-phosphoglycolate + H2O = glycolate + phosphate.
Identifier: GO:0008967
Parent terms: is a phosphatase activity
